Gene list: Axon guidance mediated by netrin
Species: Homo sapiens
Database: Harmonizome dataset PANTHER Pathways
Link: http://www.pantherdb.org/pathway/pathDetail.do?clsAccession=P00009
Set type: pathway
Association: protein-pathway associations from curated pathways
Measurement: association by literature curation

Genes (30):
- RAC1 (Rac family small GTPase 1)
- PIK3R5 (phosphoinositide-3-kinase regulatory subunit 5)
- PLCG1 (phospholipase C gamma 1)
- NFATC4 (nuclear factor of activated T cells 4)
- PIK3R1 (phosphoinositide-3-kinase regulatory subunit 1)
- CDC42 (cell division cycle 42)
- UNC5D (unc-5 netrin receptor D)
- NTNG1 (netrin G1)
- PIK3C2A (phosphatidylinositol-4-phosphate 3-kinase catalytic subunit type 2 alpha)
- UNC5B (unc-5 netrin receptor B)
- VASP (vasodilator stimulated phosphoprotein)
- ABLIM1 (actin binding LIM protein 1)
- PIK3R2 (phosphoinositide-3-kinase regulatory subunit 2)
- NTN1 (netrin 1)
- RHOU (ras homolog family member U)
- UNC5C (unc-5 netrin receptor C)
- PIK3CD (phosphatidylinositol-4,5-bisphosphate 3-kinase catalytic subunit delta)
- NTNG2 (netrin G2)
- NTN3 (netrin 3)
- PIK3CG (phosphatidylinositol-4,5-bisphosphate 3-kinase catalytic subunit gamma)
- NFATC3 (nuclear factor of activated T cells 3)
- PIK3CA (phosphatidylinositol-4,5-bisphosphate 3-kinase catalytic subunit alpha)
- PLCG2 (phospholipase C gamma 2)
- RAC2 (Rac family small GTPase 2)
- PIK3C2B (phosphatidylinositol-4-phosphate 3-kinase catalytic subunit type 2 beta)
- NTN4 (netrin 4)
- DCC (DCC netrin 1 receptor)
- PIK3CB (phosphatidylinositol-4,5-bisphosphate 3-kinase catalytic subunit beta)
- NFATC2 (nuclear factor of activated T cells 2)
- PIK3R3 (phosphoinositide-3-kinase regulatory subunit 3)
